# oligosaccharide biosynthetic process

Organism: Homo sapiens
Source: miEAA, miRPathDB GO Biological process mature

microRNAs (1):
- hsa-miR-484
